# regulation of isotype switching to IgG isotypes

Organism: Bos taurus
Source: Gene Ontology annotations
Aspect: biological process
Evidence codes: IEA electronic annotation; ISS sequence or structural similarity

Any process that modulates the frequency, rate or extent of isotype switching to IgG isotypes.

Genes annotated directly (1):
- SLC15A4 (solute carrier family 15 member 4): involved in, ISS; IEA

Further genes annotated to more specific terms (3):
PMS2, IL4, MSH2

Identifier: GO:0048302
Synonyms: regulation of class switch recombination to IgG isotypes; regulation of class switching to IgG isotypes; regulation of isotype switch recombination to IgG isotypes
Parent terms: is a regulation of isotype switching
Regulates: regulates isotype switching to IgG isotypes
Child terms with annotated genes: positive regulation of isotype switching to IgG isotypes (3)
